Phosphatidylinositol-3-phosphate 5-kinase (PIP5K3)
Therapeutic Target Database, clinical trial target

Gene: PIKFYVE
Synonyms: Type III PIP kinase; Phosphatidylinositol 3-phosphate 5-kinase type III; PIPkin-III; PIKfyve; FYVE finger-containing phosphoinositide kinase
EC number: EC 2.7.1.150
Function: The PI(3,5)P2 regulatory complex regulates both the synthesis and turnover of phosphatidylinositol 3,5-bisphosphate (PtdIns(3,5)P2). Catalyzes the phosphorylation of phosphatidylinositol 3-phosphate on the fifth hydroxyl of the myo-inositol ring, to form phosphatidylinositol 3,5-bisphosphate. Required for endocytic-vacuolar pathway and nuclear migration. Plays a role in the biogenesis of endosome carrier vesicles (ECV)/ multivesicular bodies (MVB) transport intermediates from early endosomes.

Drugs by highest clinical status
Phase 2: Apilimod dimesylate (inhibitor); LAM-002 (inhibitor)
Preclinical: YM-201636
